regulation of protein kinase C signaling (GO:0090036)
Caenorhabditis elegans, WormEnrichr library GO Biological Process AutoRIF Predicted zscore

Set type: genes predicted for the term from their co-expression with genes already linked to it

Genes (200):
nlg-1 unc-1 H11E01.3 shn-1 ZC190.4 F14B8.5 nep-2 spv-1 pde-6 gbb-1 daf-5 gpcp-1 pitp-1 T28D6.4 mlk-1 Y64G10A.7 frm-3 K05F1.6 ifo-1 lim-9 C11E4.6 unc-70 pat-12 eff-1 soc-2
unc-14 oac-46 abts-3 itx-1 bam-2 lec-3 kgb-1 egl-10 kin-2 hlh-30 lev-10 unc-7 gfrl-1 nkb-3 tom-1 K02A6.3 T23F2.2 lin-2 T12A7.2 mab-31 tag-343 unc-73 aat-5 kin-36 F13D11.4
nep-26 clip-1 dyc-1 F21D12.3 B0198.3 exc-7 rskn-2 F43B10.1 nfki-1 eps-8 bug-1 unc-64 egl-8 F13D2.1 egl-19 W06H8.6 aex-3 mca-3 hda-4 unc-13 ncx-2 slo-1 nhr-97 clc-8 nhr-3
H10E21.5 tax-6 bar-1 C14A4.12 unc-49 cdh-1 F42C5.9 rig-3 camt-1 gei-1 lin-59 K09F5.6 acy-3 ceh-18 pan-1 unc-53 dnbp-1 unc-2 madf-9 T13H5.1 sup-37 nep-21 inx-5 F46G10.2 unc-82
pat-2 tmem-24 unc-9 dlk-1 sem-4 klp-4 ncr-1 unc-43 egl-44 inx-13 nhr-45 srr-4 mca-2 lgc-39 mig-39 nhr-1 cpna-5 dgk-1 T21B6.3 K03A11.5 rig-6 prmn-1 hir-1 W05F2.4 blmp-1
saeg-1 tub-2 lin-18 unc-10 ist-1 vhp-1 mef-2 kcc-2 zfh-2 tpa-1 rhgf-1 twk-8 tmc-1 ptp-1 uig-1 pes-4 wdr-62 unc-96 let-756 rpy-1 egl-15 gid-2 F54E4.3 pde-4 dyn-1
gly-6 deb-1 pry-1 kin-1 mrp-1 exc-5 Y43E12A.2 fln-2 sma-9 ccb-1 nrx-1 tps-1 lin-14 mgl-2 jph-1 nhr-14 atgp-1 snf-3 hif-1 ifp-1 cdk-14 ncs-2 plc-1 rgs-6 pes-7
C02B10.3 kin-29 ace-2 dep-1 acs-17 nep-11 F54D1.6 nhx-4 acy-1 rga-5 unc-68 egl-13 F28C1.3 pef-1 C34F6.10 unc-18 catp-1 C26D10.6 unc-36 inx-1 F32B5.7 mpz-1 nhr-88 unc-103 unc-83
